MP_INCREASED_SUSCEPTIBILITY_TO_ORTHOMYXOVIRIDAE_INFECTION
Mus musculus, MSigDB 2026.2.Mm, Mammalian Phenotype Ontology

increase in the likelihood that an organism will develop ill effects from infection with a Orthomyxoviridae virus or from components of or toxins produced by a Orthomyxoviridae virus

Exact source: MP:0020946

Members (33):
1700016L21Rik Klrc1 Ppm1d Eif2ak2 Kpna4 Psmb9 Zup1 Sftpd Trim35 Ikbke Ifitm3 Cd59a Ifnar1 Ace2 Igha Sftpa1 Irf7 Lst1 Arhgef2 Sertad3 Ifnlr1 Socs4 Cd207 Ncr1 Ifnl3
Ubl7 Adar Il36g Reg3g Hcfc2 Nlrx1 Ifnar2 Bpifa1
